Curated Gene Ontology annotations of one organism
Evidence codes: EXP inferred from experiment; ISS sequence or structural similarity

extracellular region (cellular component, GO:0005576)
- P12028 (Myotoxin-1): located in, EXP PMID:3629618
- P12029 (Myotoxin-2): located in, EXP PMID:3629618

venom-mediated inhibition of voltage-gated potassium channel activity (biological process, GO:0044562)
- P12028: involved in, ISS in interaction with taxon 40674 PMID:22498659
- P12029: involved in, ISS in interaction with taxon 40674 PMID:22498659

Organism: Crotalus concolor
